GO term: protein disulfide isomerase activity
Species: Sus scrofa
Database: Gene Ontology annotations
Description: Catalysis of the rearrangement of both intrachain and interchain disulfide bonds in proteins.
Identifier: GO:0003756
Synonyms: disulphide bond formation; protein disulfide-isomerase; protein disulphide isomerase activity; protein thiol-disulfide exchange; protein thiol-disulphide exchange
Parent terms: is a intramolecular oxidoreductase activity, transposing S-S bonds; is a catalytic activity, acting on a protein
Aspect: molecular function
Evidence codes: IBA biological aspect of ancestor; IEA electronic annotation; ISS sequence or structural similarity

Genes annotated directly (5):
- ERP44 (endoplasmic reticulum protein 44): enables, IBA; IEA
- PDIA3 (protein disulfide isomerase family A member 3): enables, IEA; IBA
- PDIA4 (protein disulfide isomerase family A member 4): enables, IEA; ISS; IBA
- PDIA5 (protein disulfide isomerase family A member 5): enables, IEA; IBA
- TXNDC5 (thioredoxin domain containing 5): enables, IEA; IBA

Genes annotated directly: enables, IEA (12):
CRELD1 CRELD2 ENOX1 GPX7 GPX8 ITGB3 P4HB PDIA2 PDIA6 PDILT TMX1 TMX3

Shown not to apply (1):
- ERP27 (endoplasmic reticulum protein 27): enables, IBA
